Organism: Drosophila melanogaster
Source: Alliance of Genome Resources disease annotations
Evidence codes: IEA electronic annotation

Associated genes (2):
- Prx1 (Peroxiredoxin 1): implicated via orthology, IEA based on PRDX1 (Hsa)
- Prx2 (Peroxiredoxin 2): implicated via orthology, IEA based on PRDX1 (Hsa)

Disease: methylmalonic aciduria and homocystinuria type cblC
A methylmalonic acidemia that has material basis in deficiency in synthesis of both AdoCbl and MeCbl (cblC) and is characterized by decreased levels of the coenzymes adenosylcobalamin (AdoCbl) and methylcobalamin (MeCbl), which results in decreased activity of the respective enzymes methylmalonyl-CoA mutase.
Identifier: DOID:0050715
Synonyms: cobalamin C deficiency; COBALAMIN C DISEASE; cobalamin-C methylmalonic acidemia and homocystinuria; MAHCC; methylmalonic acidemia and homocystinuria, cblC type; methylmalonic aciduria and homocystinuria, vitamin B12-responsive
Parent terms: is a vitamin B12 deficiency; is a digenic disease; is a Methylmalonic Aciduria and Homocystinuria
